Erythroblast
Homo sapiens, Enrichr library Jensen TISSUES

Set type: genes or proteins expressed in a tissue or cell type
Resource: http://tissues.jensenlab.org/

Genes (17):
ABCB7 BCL11A CDAN1 DIAPH3 EDRF1 EPB41 ERFE GYPA ICAM4 MIMS2 MPL PGAP6 RPS14 SEC23B SLC25A38 SOX6 TMPRSS2
